# Nkx6-1 (NK6 homeobox 1)

Organism: Mus musculus
Source: TFLink, small-scale evidence

Targets (2):
- Klrg1 (killer cell lectin-like receptor subfamily G, member 1): inferred by curator [TRRUST]; PMID 20584984, 29087512
- Mafa (MAF bZIP transcription factor A): chromatin immunoprecipitation assay, inferred by curator [GTRD, TRRUST]; PMID 20584984, 29087512, 27924024
